# brachydactyly

Organism: Homo sapiens
Source: Rat Genome Database disease ontology annotations
Evidence codes: EXP inferred from experiment; IAGP association of genotype and phenotype; ISO sequence orthology

A dysostosis characterized by short fingers and toes.

Genes annotated directly (90):
- ADAMTS17 (ADAM metallopeptidase with thrombospondin type 1 motif 17): IAGP from ClinVar; IAGP from ClinVar PMID:25741868
- ADNP (activity dependent neuroprotector homeobox): IAGP from ClinVar PMID:25741868
- AFF4 (ALF transcription elongation factor 4): IAGP from ClinVar PMID:25730767
- ATM (ATM serine/threonine kinase): IAGP from ClinVar PMID:10425038
- ATRX (ATRX chromatin remodeler): IAGP from ClinVar PMID:10995512; ISO PMID:23892236
- ATXN7 (ataxin 7): IAGP from ClinVar PMID:37091313
- BMPR1B (bone morphogenetic protein receptor type 1B): IAGP from ClinVar; IAGP from ClinVar PMID:22374147; IAGP from ClinVar PMID:25741868; 1 more
- C2CD3 (C2 domain containing 3 centriole elongation regulator): IAGP from ClinVar PMID:25741868
- CACNA1A (calcium voltage-gated channel subunit alpha1 A): IAGP from ClinVar PMID:25741868; IAGP from ClinVar PMID:26467025
- CLCN1 (chloride voltage-gated channel 1): IAGP from ClinVar PMID:10430417; IAGP from ClinVar PMID:10690989; IAGP from ClinVar PMID:17932099; 1 more
- COL6A3 (collagen type VI alpha 3 chain): IAGP from ClinVar PMID:28492532
- CREBBP (CREB binding lysine acetyltransferase): IAGP from ClinVar; IAGP from ClinVar PMID:25741868
- CSNK2A1 (casein kinase 2 alpha 1): IAGP from ClinVar PMID:27048600
- CTSK (cathepsin K): IAGP from ClinVar PMID:10074491; IAGP from ClinVar PMID:25741868
- DHTKD1 (dehydrogenase E1 and transketolase domain containing 1): IAGP from ClinVar PMID:28492532
- DLG4 (discs large MAGUK scaffold protein 4): IAGP from ClinVar PMID:25741868
- DOCK7 (dedicator of cytokinesis 7): IAGP from ClinVar PMID:25741868
- DONSON (DNA replication fork stabilization factor DONSON): IAGP from ClinVar PMID:25741868
- DYNC2H1 (dynein cytoplasmic 2 heavy chain 1): IAGP from ClinVar PMID:25741868
- ECEL1 (endothelin converting enzyme like 1): IAGP from ClinVar PMID:23261301
- ELN (elastin): IAGP from ClinVar PMID:28492532
- FAM177A1 (family with sequence similarity 177 member A1): IAGP from ClinVar PMID:25741868
- FBLN5 (fibulin 5): IAGP from ClinVar PMID:25741868
- FBN1 (fibrillin 1): IAGP from ClinVar PMID:10647894
- FBXW11 (F-box and WD repeat domain containing 11): IAGP from ClinVar PMID:25741868
- FGFR3 (fibroblast growth factor receptor 3): IAGP from ClinVar PMID:10053006
- FLNB (filamin B): IAGP from ClinVar PMID:25741868
- GDAP1 (ganglioside induced differentiation associated protein 1): IAGP from ClinVar PMID:20232219
- GDF5 (growth differentiation factor 5): IAGP from ClinVar; IAGP from ClinVar PMID:12121354; IAGP from ClinVar PMID:17576681; 2 more
- GJB2 (gap junction protein beta 2): IAGP from ClinVar PMID:10508996
- GLI3 (GLI family zinc finger 3): IAGP from ClinVar PMID:20672375
- GNAS (GNAS complex locus): EXP from CTD PMID:12719376; IAGP from ClinVar PMID:10980525; IAGP from ClinVar PMID:11600516; 3 more
- HDAC4 (histone deacetylase 4): EXP from CTD PMID:20691407
- HDAC8 (histone deacetylase 8): IAGP from ClinVar PMID:21320778
- HOXD13 (homeobox D13): IAGP PMID:12649808
- IFT43 (intraflagellar transport 43): IAGP from ClinVar PMID:21378380
- IGF1R (insulin like growth factor 1 receptor): IAGP from ClinVar PMID:25741868
- IHH (Indian hedgehog signaling molecule): IAGP from ClinVar PMID:25741868
- KCNC3 (potassium voltage-gated channel subfamily C member 3): IAGP from ClinVar PMID:35169784
- KDM5B (lysine demethylase 5B): IAGP from ClinVar PMID:25741868
- KMT2A (lysine methyltransferase 2A): IAGP from ClinVar; IAGP from ClinVar PMID:22795537
- KMT2C (lysine methyltransferase 2C): IAGP from ClinVar PMID:25741868; IAGP from ClinVar PMID:28492532
- KMT2D (lysine methyltransferase 2D): IAGP from ClinVar PMID:22126750
- LARP7 (La ribonucleoprotein 7, transcriptional regulator): IAGP from ClinVar PMID:25741868
- LTBP2 (latent transforming growth factor beta binding protein 2): IAGP from ClinVar PMID:25741868
- MECP2 (methyl-CpG binding protein 2): IAGP from ClinVar PMID:25741868
- MED12 (mediator complex subunit 12): IAGP from ClinVar PMID:25741868
- MED25 (mediator complex subunit 25): IAGP from ClinVar PMID:25741868
- MYCN (MYCN proto-oncogene, bHLH transcription factor): IAGP from ClinVar PMID:25741868
- NAGLU (N-acetyl-alpha-glucosaminidase): IAGP from ClinVar PMID:37091313
- NIPBL (NIPBL cohesin loading factor): IAGP from ClinVar PMID:25741868
- NOTCH1 (notch receptor 1): IAGP from ClinVar PMID:25741868
- NPR2 (natriuretic peptide receptor 2): IAGP from ClinVar PMID:15146390
- NXN (nucleoredoxin): IAGP from ClinVar PMID:25741868
- OFD1 (OFD1 centriole and centriolar satellite protein): IAGP from ClinVar PMID:25741868
- OPA1 (OPA1 mitochondrial dynamin like GTPase): IAGP from ClinVar PMID:25741868
- PDE3A (phosphodiesterase 3A): IAGP from ClinVar PMID:25961942
- POGZ (pogo transposable element derived with ZNF domain): IAGP from ClinVar PMID:21518873
- PRMT7 (protein arginine methyltransferase 7): IAGP from ClinVar PMID:25741868
- PRX (periaxin): IAGP from ClinVar PMID:25741868
- PTCH1 (patched 1): IAGP from ClinVar PMID:25637381
- PTEN (phosphatase and tensin homolog): IAGP from ClinVar PMID:25741868
- PYGM (glycogen phosphorylase, muscle associated): IAGP from ClinVar PMID:16199547; IAGP from ClinVar PMID:16786513; IAGP from ClinVar PMID:25741863; 3 more
- RERE (arginine-glutamic acid dipeptide repeats): IAGP from ClinVar; IAGP from ClinVar PMID:25741868
- RHOA (ras homolog family member A): IAGP from ClinVar PMID:25741868
- RYBP (RING1 and YY1 binding protein): IAGP from ClinVar PMID:25741868
- SALL1 (spalt like transcription factor 1): IAGP from ClinVar PMID:28492532
- SBF1 (SET binding factor 1): IAGP from ClinVar PMID:37091313
- SCAPER (S-phase cyclin A associated protein in the ER): IAGP from ClinVar PMID:25741868
- SCN8A (sodium voltage-gated channel alpha subunit 8): IAGP from ClinVar PMID:25741868
- SH3TC2 (SH3 domain and tetratricopeptide repeats 2): IAGP from ClinVar PMID:25741868
- SIN3A (SIN3 transcription regulator family member A): IAGP from ClinVar PMID:25741868
- SLC26A2 (solute carrier family 26 member 2): IAGP PMID:21155763
- SMAD4 (SMAD family member 4): EXP from CTD PMID:22158539
- SNX14 (sorting nexin 14): IAGP from ClinVar PMID:25439728
- SOX9 (SRY-box transcription factor 9): IAGP from ClinVar; IAGP from ClinVar PMID:25741868
- SRCAP (Snf2 related CREBBP activator protein): IAGP from ClinVar PMID:23621943
- TLK2 (tousled like kinase 2): IAGP from ClinVar PMID:29861108
- TMEM67 (transmembrane protein 67): IAGP from ClinVar PMID:19466712
- TRIO (trio Rho guanine nucleotide exchange factor): IAGP from ClinVar; IAGP from ClinVar PMID:25741868
- TRIP11 (thyroid hormone receptor interactor 11): IAGP from ClinVar PMID:25741868
- TRPS1 (transcriptional repressor GATA binding 1): IAGP from ClinVar PMID:11112658
- TRPV4 (transient receptor potential cation channel subfamily V member 4): IAGP from ClinVar PMID:19232556; IAGP from ClinVar PMID:25741868; IAGP from ClinVar PMID:26467025
- TSPEAR (thrombospondin type laminin G domain and EAR repeats): IAGP from ClinVar PMID:24033266
- TTN (titin): IAGP from ClinVar PMID:23396983; IAGP from ClinVar PMID:24033266; IAGP from ClinVar PMID:37091313
- TTR (transthyretin): IAGP from ClinVar PMID:25741868
- WDR19 (WD repeat domain 19): IAGP from ClinVar PMID:22019273
- WDR35 (WD repeat domain 35): IAGP from ClinVar PMID:25741868
- WDR44 (WD repeat domain 44): IAGP from ClinVar PMID:25741868
- ZFYVE26 (zinc finger FYVE-type containing 26): IAGP from ClinVar PMID:25741868; IAGP from ClinVar PMID:37091313

Genes annotated directly: IAGP from ClinVar (12):
- BCOR (BCL6 corepressor)
- ROR2 (ROR family WNT receptor 2)
- MTOR (mechanistic target of rapamycin kinase)
- NAA15 (N-alpha-acetyltransferase 15, NatA auxiliary subunit)
- RBPJ (recombination signal binding protein for immunoglobulin kappa J region)
- POU3F2 (POU class 3 homeobox 2)
- KCNK3 (potassium two pore domain channel subfamily K member 3)
- ANKRD11 (ankyrin repeat domain 11)
- ARID1A (AT-rich interaction domain 1A)
- MBD5 (methyl-CpG binding domain protein 5)
- INTS1 (integrator complex subunit 1)
- MEF2C (myocyte enhancer factor 2C)

Further genes annotated to more specific terms (13):
BMP2, NOG, SHH, CHST11, CHSY1, RUNX2, PTH1R, PTHLH, RAD51, YY1AP1, ANKRD36, HDAC6, ANK2

Identifier: DOID:0050581
Synonyms: brachydactylia; brachydactylias; brachydactylism
Parent terms: is a dysostosis; is a Congenital Limb Deformities
Child terms with annotated genes: acrocapitofemoral dysplasia (1); brachydactyly-syndactyly syndrome (1); fibular hypoplasia and complex brachydactyly (4); temtamy preaxial brachydactyly syndrome (1); multiple synostoses syndrome 1 (2); brachydactyly type A1 (4); brachydactyly type A2 (3); brachydactyly type A4 (1); brachydactyly type B1 (1); brachydactyly type C (1); brachydactyly type D (1); brachydactyly type B2 (1); hypertension and brachydactyly syndrome (1); metaphyseal dysplasia-maxillary hypoplasia-brachydactyly syndrome (1); chondrodysplasia with platyspondyly, distinctive brachydactyly, hydrocephaly, and microphthalmia (1); Brachydactyly, Type E (6); Digital Arthropathy-Brachydactyly, Familial (1); Grange Syndrome (1); OSTEOCHONDRODYSPLASIA, BRACHYDACTYLY, AND OVERLAPPING MALFORMED DIGITS (1)
